OMIM Gene-Disease Associations
Organism: Homo sapiens
Source: Harmonizome
Disease- or phenotype-causing gene mutations for heritable human diseases or phenotypes curated from biomedical publications

CDKN1B (multiple endocrine neoplasia, type iv)
PRKCA (pituitary tumor, invasive)
KCNK9 (birk-barel mental retardation dysmorphism syndrome; OMIM mapping confirmed by DO. [SN]. (Human Disease Ontology, DOID_0050675))
NKX2-5 (ventricular septal defect 3)
PDCD10 (cerebral cavernous malformations 3)
INSR (leprechaunism; OMIM mapping confirmed by DO. [SN]. (Human Disease Ontology, DOID_0050470))
CUP2Q35 (syndactyly, type 1)
LHFPL5 (deafness, autosomal recessive 67)
RB1 (small cell cancer of the lung, somatic)
BCL10 ({male germ cell tumor, somatic}, 273300,)
DCTN1 (neuropathy, distal hereditary motor, type viib)
BMIQ7 ({obesity, susceptibility to, bmiq7})
KRT18, KRT8 ({cirrhosis, noncryptogenic, susceptibility to})
PLAG1 (adenomas, salivary gland pleomorphic)
KANK2 (palmoplantar keratoderma and woolly hair)
SLC35C1 (congenital disorder of glycosylation, type iic)
MAFD1 ({major affective disorder 1})
ABCA4 ({macular degeneration, age-related, 2})
PTLAH (patella aplasia or hypoplasia)
HFE ({porphyria variegata, susceptibility to})
ATOD5 ({dermatitis, atopic, susceptibility to, 5})
HFM1 (premature ovarian failure 9)
APBB2 ({alzheimer disease, late-onset})
HMBS (porphyria, acute intermittent, nonerythroid variant)
MBD4 ({melanoma, uveal, susceptibility to, 1})
NPR2 (acromesomelic dysplasia, maroteaux type; An acromesomelic dysplasia that has_material_basis_in mutation in NPR-B receptor which results_in severe dwarfism, abnormalities of the located_in vertebral column and shortening of middle and distal segments in the located_in limb. (Human Disease Ontology, DOID_0080050))
MRT24 (mental retardation, autosomal recessive 24)
LAMA4 (cardiomyopathy, dilated, 1jj)
GJC2 (lymphedema, hereditary, ic)
KL (tumoral calcinosis, hyperphosphatemic)
